# intracranial thrombosis

Organism: Rattus norvegicus
Source: Alliance of Genome Resources disease annotations
Evidence codes: IEA electronic annotation

Formation or presence of a blood clot (THROMBUS) in a blood vessel within the SKULL. Intracranial thrombosis can lead to thrombotic occlusions and BRAIN INFARCTION. The majority of the thrombotic occlusions are associated with ATHEROSCLEROSIS.

Associated genes (1):
- Gpx3 (glutathione peroxidase 3): implicated via orthology, IEA based on GPX3 (Hsa)

Further genes annotated to more specific terms (2):
- Thbd (thrombomodulin)
- F3 (coagulation factor III, tissue factor)

Identifier: DOID:4193
Synonyms: brain thromboses; brain thrombosis; Brain Thrombus; cerebral thromboses; Cerebral Thrombosis; cerebral thrombus
Parent terms: is a Intracranial Embolism and Thrombosis
Child terms with annotated genes: carotid artery thrombosis (2); intracranial sinus thrombosis (1)
